# BIOCARTA_COMP_PATHWAY

Organism: Homo sapiens
Source: MSigDB C2, Enrichment Map gene sets

Genes (16):
- C1QA (complement C1q A chain)
- C1QB (complement C1q B chain)
- C1QC (complement C1q C chain)
- C1S (complement C1s)
- C3 (complement C3)
- C4A (complement C4A (Chido/Rodgers blood group))
- C4B_2 (complement component 4B (Chido/Rodgers blood group), copy 2)
- C6 (complement C6)
- C7 (complement C7)
- C8A (complement C8 alpha chain)
- C9 (complement C9)
- CFB (complement factor B)
- CFD (complement factor D)
- MASP1 (MBL associated serine protease 1)
- MASP2 (MBL associated serine protease 2)
- MBL2 (mannose binding lectin 2)
